Organism: Homo sapiens
Source: ChEA3 tissue library, muscle
Content: genes co-expressed with the factor in samples of this tissue

Co-expressed genes (300):
CAMKV, CKMT1A, HMX2, CDC25A, HOXD13, CRYGD, CKMT1B, RRM2P3, BARHL2, RNF138, E2F6P4, NKX2-4, NMU, RPS2, ZIC5, SPDYC, NKX2-8, SMIM45, KLRG2, RPS4X, MZT1, RP5-862P8.2, ZCCHC12, MNX1, EXO1,
GFI1, MAP7D2, CDC7, HMGN1P35, RDM1, RBM11, RFC5, PRELID1P1, NUP205, MAD2L1, DUSP9, FOXG1, HPRT1, NKX2-2, AC007919.18, YWHAE, SLAIN1, AGK, RFC3, ESX1, DHFR, GLS2, AP000936.1, ZIC2, DARS2,
CDT1, CDC45, RNASEH2A, RPSA, AC091654.7, ASF1B, RADX, COCH, CDC6, RUMY4, USP1, RFC2, FANCI, NUP210, EN2, MYBL2, NUP62CL, RP11-819M15.2, GLO1, MIS18A, LBR, C1QBP, PARP1, NKRF, SRP9,
CRYGFP, MAGEB2, GLB1L2, DMBX1, SP9, HEY1, PYGL, PMAIP1, PLAC1, CCT4, MCM2, DTL, ALG6, DCLRE1A, BEX5, NCAPD3, HMGN2, SHISA8, RP11-423H2.1, SNRPB, RHEBL1, CALCB, PDX1, NCAPG2, NUP133,
MCM4, NKX2-1, GLA, RAD54L, XRCC6, DLX4, SCML2, HDAC1, CDCA5, SFTA3, CLPSL2, RPL36A, FOXB1, E2F2, FBXO5, HMX1, SMC1A, FOXC1, PRPS1, ERO1B, RUMY2, NDC1, SLC27A2, AD000091.3, CDCA7,
RRP1B, PSAT1P1, GMNN, GLDC, SERBP1, HBQ1, CA8, RAB6D, GAL, CKS1BP3, EIF5AL1, MCM7, CDK2, BLM, TIMELESS, H2BW1, PTGES3, ZWINT, RRM1, FANCD2, THOC3, TMEM106C, BEND4, FANCA, HAUS6,
EEF1G, RAC3, MCIDAS, ZBTB33, PCNA, GINS1, LARGE2, TP73, IRS4, MCM6, RAD51AP1, RP11-889L3.4, SYNGR4, RUMY1, GEMIN4, RPL39, ELSPBP1, CENPH, CSNK1E, CCDC117, RP6-24A23.6, RPA2, NCAPH, BIRC5, PPP1R8,
CITED1, INTS14, MCM10, RBBP4, ERCC6L, ANKRD34B, TICRR, CD19, CDK1, NUP160, CSE1L, RHOV, CBY2, RANP6, RP5-1009N12.1, HNRNPKP3, SLC35B4, ESPL1, RP11-296A18.5, GART, MCM3, FEN1, C9orf40, FOXRED2, RRM2,
MYT1, GINS2, HOXD10, BORA, MTFR2, BEX2, RP11-665C16.8, SCML1, RPSAP31, DSN1, FAM89A, UTF1, DONSON, RBBP7, BTF3L4P3, CCNE2, HNRNPA1P63, SNX10, F12, MSH2, GPR50, RP11-759L5.2, INTS7, UBA2, FIGNL1,
AK2, RPL7A, TOMM20, DEPDC1, NT5C3B, CTD-2122P11.1, PRSS16, GPR27, GSTM3P1, POLA2, RP11-543B16.2, RP1-22N22.1, CHTF8P1, AHCYP7, PRR14, FBL, FAM8A3P, ARHGAP19, NUCKS1, TFAM, HMGN2P6, BCOR, NEMP1, FOXM1, MAGEB18,
CARMIL3, UBE2NL, SLC25A5P5, ACTBP2, BLOC1S2P1, GAPDHP29, HNRNPA1, RP11-305L7.5, MAPK8IP2, CAP1P2, SLC18B1, PHB1P10, CDC42P6, RP11-369G6.2, SSRP1, JPT2, EEF1B2P2, NEIL3, PMPCAP1, RPS3A, YWHABP1, RP11-567G24.1, RPL8, EIF4A1P6, FANCG,
RP11-440K22.1, SAR1AP1, CTC-448F2.3, PRIM1, RP11-452K20.1, RP11-272G22.2, RPS15AP9, DSCC1, RP11-126D17.1, TUBB8P9, PKMP4, RPS4XP21, CASP2, RP4-580O19.2, CNN2P10, DDX6P1, EEF1A1P15, OLIG2, RPA1, UPF3B, FCF1P6, CLIC1P1, EIF1P4, NPM1P52, CFL1P4

Transcription factor: PRDM13 (PR/SET domain 13)
